Dendritic cell, Rectum
Homo sapiens, CellMarker 2.0

Cell Ontology: CL:0000451
Papers: Single-Cell Transcriptional Survey of Ileal-Anal Pouch Immune Cells From Ulcerative Colitis Patients. Gastroenterology 2020 (PMID 33359089)
Tissue: Rectum
Condition: normal

Marker genes (3):
- CLEC10A (C-type lectin domain containing 10A): experiment (PMID 33359089)
- HLA-DRA (major histocompatibility complex, class II, DR alpha): experiment (PMID 33359089)
- HLA-DRB1 (major histocompatibility complex, class II, DR beta 1): experiment (PMID 33359089)
